Disease: combined oxidative phosphorylation deficiency 1
Species: Homo sapiens
Database: Rat Genome Database disease ontology annotations
Description: A combined oxidative phosphorylation deficiency that has material basis in homozygous or compound heterozygous mutation in the GFM1 gene on chromosome 3q25.32.
Identifier: DOID:0111474
Synonyms: COXPD1; early fatal progressive hepatoencephalopathy; GFM1-RELATED CONDITION; hepatoencephalopathy due to combined oxidative phosphorylation defect type 1; hepatoencephalopathy due to COXPD1
Parent terms: is a autosomal recessive disease; is a combined oxidative phosphorylation deficiency; is a hepatic encephalopathy
Evidence codes: EXP inferred from experiment; IAGP association of genotype and phenotype; ISS sequence or structural similarity

Genes annotated directly (6):
- GFM1 (G elongation factor mitochondrial 1): EXP from CTD; IAGP from ClinVar; IAGP from OMIM; 13 more
- GFM2 (GTP dependent ribosome recycling factor mitochondrial GFM2): IAGP from ClinVar; IAGP from ClinVar PMID:28492532
- MRPL44 (mitochondrial ribosomal protein L44): IAGP from ClinVar PMID:25741868
- MRPS22 (mitochondrial ribosomal protein S22): IAGP from ClinVar PMID:25741868
- NARS2 (asparaginyl-tRNA synthetase 2, mitochondrial): IAGP from ClinVar PMID:25741868
- VARS2 (valyl-tRNA synthetase 2, mitochondrial): IAGP from ClinVar PMID:25741868
